GO0042391 regulation of membrane potential
Rattus norvegicus, miEAA, miRWalk GO mature

microRNAs (3):
rno-miR-133a-3p, rno-miR-1-3p, rno-miR-132-3p
